Phenotype: inviable mononucleate vegetative cell
Species: Schizosaccharomyces pombe
Database: PomBase single-locus phenotype annotations
Description: A physical cellular phenotype observed in the vegetative growth phase of the life cycle in which a cell is inviable, and contains a single nucleus.
Identifier: FYPO:0006430
Synonyms: inviable mononucleate cell during vegetative growth
Parent terms: is a mononucleate vegetative cell; is a inviable vegetative cell
Child terms with annotated genes: inviable septated mononucleate vegetative cell (8); inviable mononucleate monoseptate vegetative cell with anucleate compartment (31); inviable after spore germination, single or double cell division, arrest with cut (4); inviable aseptate mononucleate vegetative cell (51); inviable elongated mononucleate vegetative cell (64); inviable mononucleate multiseptate vegetative cell (2)

Genes whose perturbation gives this phenotype (1):
- ppc89 (protein Ppc89): ppc89+ (wild_type, Knockdown, cell growth assay) PMID:16775007

Further genes annotated to more specific terms (91):
- srk1 (MAPK-activated protein kinase Srk1)
- dfp1 (Hsk1-Dfp1 kinase complex regulatory subunit Dfp1)
- prp12 (U2 snRNP-associated protein)
- cut23 (anaphase-promoting complex TPR lobe subcomplex subunit Apc8)
- toe3 (transcription factor)
- dna2 (DNA replication endonuclease-helicase Dna2)
- cdc23 (MCM-associated protein Mcm10)
- arc1 (ARP2/3 actin-organizing complex WD repeat subunit Sop2)
- rqh1 (RecQ type DNA helicase Rqh1)
- byr4 (two-component GAP Byr4)
- cdc18 (MCM loader)
- csc1 (FHA domain-containing protein)
- cdc45 (DNA replication pre-initiation complex subunit Cdc45)
- dhp1 (5'-3' exoribonuclease Dhp1)
- top3 (DNA topoisomerase III)
- mcm2 (MCM DNA helicase complex subunit Mcm2)
- prp16 (ATP-dependent RNA helicase Prp16)
- pog1 (DNA polymerase)
- nap1 (histone H2A-H2B chaperone Nap1)
- res1 (MBF transcription factor complex subunit Res1)
- dis1 (TOG/XMAP215 microtubule plus end tracking polymerase Dis1)
- cdc16 (two-component GAP Cdc16)
- ark1 (aurora kinase)
- spp1 (DNA primase catalytic subunit Spp1)
- plo1 (Polo kinase Plo1)
- cdc6 (DNA-directed DNA polymerase delta Cdc6)
- imp1 (importin alpha family nuclear import signal receptor adaptor Imp1)
- ase1 (antiparallel microtubule cross-linking factor Ase1)
- alp4 (gamma tubulin complex GCP2 subunit Alp4)
- orc5 (origin recognition complex subunit Orc5)
- cdc10 (DNA-binding transcription factor, MBF transcription factor complex subunit Cdc10)
- cdc28 (ATP-dependent RNA helicase Cdc28)
- mcm7 (DNA replication licensing factor Mcm7)
- cdc5 (splicing factor Cdc5)
- crm1 (karyopherin/importin beta family nuclear export signal receptor Crm1)
- cdc27 (DNA polymerase delta subunit Cdc27)
- orc2 (origin recognition complex subunit Orc2)
- SPOM_SPAC11D3.06 (MatE family transporter)
- pch1 (P-TEFB-associated cyclin T Pch1)
- cut12 (protein Cut12)
- mcm6 (MCM DNA helicase complex subunit Mcm6)
- mcm5 (MCM DNA helicase complex subunit Mcm5)
- rpn12 (proteasome regulatory particle lid subunit RPN12)
- ubc11 (ubiquitin-conjugating enzyme E2-C Ubc11)
- dad5 (DASH complex subunit Dad5)
- cwf15 (protein Cwf15)
- orc1 (origin recognition complex subunit Orc1)
- rna14 (cleavage and polyadenylation specificity factor complex subunit Rna14)
- nda3 (beta-1 tubulin)
- nuc2 (anaphase-promoting complex TPR lobe subcomplex subunit Apc3)
- cut15 (karyopherin alpha Cut15)
- mcm4 (MCM DNA helicase complex subunit Mcm4)
- cut1 (separase)
- alp21 (tubulin-specific chaperone cofactor E)
- smc6 (Smc5-6 complex SMC P-loop ATPase subunit Smc6)
- cdc25 (protein tyrosine phosphatase Cdc25)
- fft3 (protein Fft3)
- sds21 (serine/threonine protein phosphatase PP1 catalytic subunit Sds21)
- cka1 (serine/threonine protein kinase Cka1)
- smc5 (Smc5-6 complex SMC P-loop ATPase subunit Smc5)
- rfc2 (DNA replication factor C complex subunit Rfc2)
- sfh1 (RSC complex subunit Sfh1)
- mis4 (adherin Mis4)
- cut9 (anaphase-promoting complex TPR lobe subcomplex subunit Cut9/Apc6)
- cdc31 (centrin)
- pol1 (DNA-directed DNA polymerase alpha catalytic subunit POL1)
- tbf1 (DNA-binding factor Trf1)
- rpn11 (proteasome regulatory particle lid subunit RPN11)
- cdc13 (G2/M B-type cyclin Cdc13)
- orc4 (origin recognition complex subunit Orc4)
- prp2 (U2 small nuclear RNA auxiliary factor small subunit, U2AF-59)
- mal2 (kinetochore protein mal2)
- gfh1 (gamma tubulin complex GCP4 subunit Gfh1)
- cdc1 (DNA-directed DNA polymerase delta subunit Cdc1)
- tif1 (translation initiation factor eIF4A Tif1)
- cut2 (securin cut2)
- pob1 (Boi family protein)
- mph1 (dual-specificity protein kinase Mph1)
- ask1 (DASH complex subunit Ask1)
- nda2 (tubulin alpha 1)
- cdc2 (cyclin-dependent protein kinase Cdk1/Cdc2)
- spp2 (DNA primase large subunit Spp2)
- cdc14 (SIN component Cdc14)
- spb70 (DNA-directed DNA polymerase alpha subunit Spb70)
- cdc20 (DNA polymerase epsilon catalytic subunit Cdc20)
- mcl1 (DNA polymerase alpha accessory factor Mcl1)
- alp5 (chromatin-remodeling complex subunit Arp4)
- fas2 (fatty acid synthase alpha subunit Fas2)
- hsk1 (Dbf4(Dfp1)-dependent protein kinase Hsk1)
- cut8 (nuclear proteasome tethering factor Cut8)
- dpb2 (DNA polymerase epsilon catalytic subunit B Dpb2)
